GO term: microtubule depolymerization
Species: Sus scrofa
Database: Gene Ontology annotations
Description: The removal of tubulin heterodimers from one or both ends of a microtubule.
Identifier: GO:0007019
Synonyms: microtubule disassembly; microtubule shortening
Parent terms: is a microtubule polymerization or depolymerization; is a protein depolymerization; is a supramolecular fiber organization
Child terms with annotated genes: cytoplasmic microtubule depolymerization (1); plus-end specific microtubule depolymerization (1); mitotic spindle microtubule depolymerization (1)
Aspect: biological process
Evidence codes: IBA biological aspect of ancestor; IEA electronic annotation

Genes annotated directly (2):
- KIF2B (kinesin family member 2B): involved in, IEA
- KIF2C (kinesin family member 2C): involved in, IEA

Genes annotated directly: involved in, IBA (6):
NCKAP5 STMND1 STMN1 STMN3 STMN2 STMN4

Genes annotated directly: involved in, IBA; IEA (4):
- KIF18A (kinesin family member 18A)
- KIF18B (kinesin family member 18B)
- KIF24 (kinesin family member 24)
- NCKAP5L (NCK associated protein 5 like)

Further genes annotated to more specific terms (2):
- CCSAP (centriole, cilia and spindle associated protein)
- KIF19 (kinesin family member 19)
